Compound: FLURAZEPAM
Species: Homo sapiens
Database: DGIdb

Targets (21):
- GABRA1 (gamma-aminobutyric acid type A receptor subunit alpha1): TEND, TdgClinicalTrial
- GABRA2 (gamma-aminobutyric acid type A receptor subunit alpha2): TEND, TdgClinicalTrial
- GABRA3 (gamma-aminobutyric acid type A receptor subunit alpha3): TEND, TdgClinicalTrial
- GABRA4 (gamma-aminobutyric acid type A receptor subunit alpha4): TEND, TdgClinicalTrial
- GABRA5 (gamma-aminobutyric acid type A receptor subunit alpha5): TEND, TdgClinicalTrial
- GABRA6 (gamma-aminobutyric acid type A receptor subunit alpha6): TEND, TdgClinicalTrial
- GABRB1 (gamma-aminobutyric acid type A receptor subunit beta1): TEND, TdgClinicalTrial
- GABRB2 (gamma-aminobutyric acid type A receptor subunit beta2): TEND, TdgClinicalTrial
- GABRB3 (gamma-aminobutyric acid type A receptor subunit beta3): TEND, TdgClinicalTrial
- GABRD (gamma-aminobutyric acid type A receptor subunit delta): TEND, TdgClinicalTrial
- GABRE (gamma-aminobutyric acid type A receptor subunit epsilon): TEND, TdgClinicalTrial
- GABRG1 (gamma-aminobutyric acid type A receptor subunit gamma1): TEND, TdgClinicalTrial
- GABRG2 (gamma-aminobutyric acid type A receptor subunit gamma2): TEND, TdgClinicalTrial
- GABRG3 (gamma-aminobutyric acid type A receptor subunit gamma3): TEND, TdgClinicalTrial
- GABRP (gamma-aminobutyric acid type A receptor subunit pi): TEND, TdgClinicalTrial
- GABRQ (gamma-aminobutyric acid type A receptor subunit theta): TEND, TdgClinicalTrial
- GABRR1 (gamma-aminobutyric acid type A receptor subunit rho1): TEND, TdgClinicalTrial
- GABRR2 (gamma-aminobutyric acid type A receptor subunit rho2): TEND, TdgClinicalTrial
- GABRR3 (gamma-aminobutyric acid type A receptor subunit rho3): TEND, TdgClinicalTrial
- PRL (prolactin): NCI
- TSPO (translocator protein): TTD
